# blood plasma

Organism: Danio rerio
Source: ZFIN single-gene phenotypes, by affected structure or process
Aspect: zebrafish anatomy

Portion of organism substance that is the liquid matrix of blood.

Genes whose perturbation gives this phenotype (25):
- abcc6a (ATP binding cassette subfamily C member 6a): (Gla protein decreased amount) abcc6a<zf3475/zf3475> (AB) ZDB-PUB-210103-1; (vitamin K decreased amount) abcc6a<zf3475/zf3475> (AB) ZDB-PUB-210103-1
- adamts13 (ADAM metallopeptidase with thrombospondin type 1 motif, 13): (absent) adamts13<ku4/ku4> ZDB-PUB-191123-4; (proteolysis decreased occurrence) adamts13<ku4/ku4> ZDB-PUB-191123-4
- apoc2 (apolipoprotein C2): (cholesterol increased amount) apoc2<sd38/sd38> (AB) ZDB-PUB-170121-2; (cholesteryl ester increased amount) apoc2<sd38/sd38> (AB) ZDB-PUB-170121-2; (triglyceride increased amount) apoc2<sd38/sd38> (AB) ZDB-PUB-170121-2; 5 more
- cyp17a1 (cytochrome P450 family 17 subfamily A member 1): (estradiol decreased amount) cyp17a1<ihb144/ihb144> (AB) ZDB-PUB-180913-14; (progesterone increased amount) cyp17a1<ihb144/ihb144> (AB) ZDB-PUB-180913-14
- cyp2r1 (cytochrome P450 family 2 subfamily R member 1): (D3 vitamins decreased amount) cyp2r1<ihb153/ihb153> ZDB-PUB-170518-1; (fatty acid increased amount) cyp2r1<ihb153/ihb153> ZDB-PUB-170518-1
- f5 (coagulation factor V): (blood coagulation, fibrin clot formation decreased process quality) f5<sa13037/+> ZDB-PUB-240615-6
- f7 (coagulation factor VII): (decreased amount) WT + MO2-f7 ZDB-PUB-130904-7
- f8 (coagulation factor VIII, procoagulant component): (blood coagulation, fibrin clot formation decreased process quality) f8<sa19072/+> ZDB-PUB-240615-6; (blood coagulation, fibrin clot formation decreased process quality) f8<sa19072/sa19072> ZDB-PUB-240615-6
- fabp2 (fatty acid binding protein 2, intestinal): (low-density lipoprotein cholesterol increased amount) fabp2<zf3195/zf3195> (AB) ZDB-PUB-200118-20; (triglyceride increased amount) fabp2<zf3195/zf3195> (AB) ZDB-PUB-200118-20
- fga (fibrinogen alpha chain): (absent) fga<ug703/ug703> (AB) ZDB-PUB-210712-2; (absent) fga<ug702/ug702> (AB) ZDB-PUB-210712-2; (absent) fga<ug701/ug701> (AB) ZDB-PUB-210712-2; 1 more
- foxn3 (forkhead box N3): (glucagon decreased amount) foxn3<z111/+> (WIK) ZDB-PUB-180713-10
- gla (galactosidase, alpha): (creatine increased amount) gla<huh1/huh1> (AB/TU) ZDB-PUB-220305-7
- greb1 (growth regulating estrogen receptor binding 1): (growth hormone decreased amount) greb1<zf1050/zf1050> ZDB-PUB-170614-5; (thyroid stimulating hormone decreased amount) greb1<zf1050/zf1050> ZDB-PUB-170614-5; (Luteinizing hormone decreased amount) greb1<zf1050/zf1050> ZDB-PUB-170614-5; 2 more
- hpn (hepsin): (decreased amount) WT + MO1-hpn ZDB-PUB-130904-7
- igf1 (insulin like growth factor 1): (decreased amount) igf1<zf3739/zf3739> ZDB-PUB-220816-1
- insra (insulin receptor a): (fatty acid decreased amount) insra<ihb357/ihb357> ZDB-PUB-180120-11; (cholesterol decreased amount) insra<ihb357/ihb357> ZDB-PUB-180120-11; (insulin increased amount) insra<ihb357/ihb357> ZDB-PUB-180814-17; 2 more
- insrb (insulin receptor b): (fatty acid increased amount) insrb<ihb358/ihb358> ZDB-PUB-180120-11; (triglyceride increased amount) insrb<ihb358/ihb358> ZDB-PUB-180120-11; (phospholipid increased amount) insrb<ihb358/ihb358> ZDB-PUB-180120-11; 2 more
- ldhd (lactate dehydrogenase D): ((R)-lactate increased amount) ldhd<sa15623/sa15623> ZDB-PUB-190402-12
- ldlra (low density lipoprotein receptor a): (cholesterol increased amount) ldlra<sd52/sd52> ZDB-PUB-171204-26; (triglyceride increased amount) ldlra<sd52/sd52> ZDB-PUB-171204-26; (low-density lipoprotein increased amount) ldlra<sd52/sd52> ZDB-PUB-171204-26; 2 more
- lpla (lipoprotein lipase a): (triglyceride increased amount) lpla<sd51/sd51> (AB) ZDB-PUB-180405-10
- pomca (proopiomelanocortin a): (3',5'-cyclic AMP increased amount) pomca<ihb411/ihb411> ZDB-PUB-190627-11; (3',5'-cyclic AMP increased amount) pomca<ihb410/ihb410> ZDB-PUB-190627-11; (testosterone increased amount) pomca<ihb410/ihb410> ZDB-PUB-190627-11; 2 more
- scgn (secretagogin, EF-hand calcium binding protein): (decreased amount) scgn<zf3193/+> ZDB-PUB-230102-7; (decreased amount) scgn<zf3193/zf3193> ZDB-PUB-230102-7
- socs1a (suppressor of cytokine signaling 1a): (increased amount) socs1a<ihb33/ihb33> (AB) ZDB-PUB-150312-1; (response to insulin decreased process quality) socs1a<ihb33/ihb33> (AB) ZDB-PUB-150312-1
- spx (spexin hormone): (high-density lipoprotein cholesterol increased amount) spx<zf2090/zf2090> (AB) ZDB-PUB-171109-5; (protein increased amount) spx<zf2090/zf2090> (AB) ZDB-PUB-171109-5; (triglyceride increased amount) spx<zf2090/zf2090> (AB) ZDB-PUB-171109-5; 2 more
- tesmin (testis expressed metallothionein like protein): (triglyceride increased amount) tesmin<zf3606/zf3606> (AB) ZDB-PUB-220317-5; (glucose decreased amount) tesmin<zf3606/zf3606> (AB) ZDB-PUB-220317-5; (insulin increased amount) tesmin<zf3606/zf3606> (AB) ZDB-PUB-220317-5

Identifier: ZFA:0005654
Parent terms: is a portion of organism substance; part of blood
